# microgametogenesis

Organism: Arabidopsis thaliana
Source: Gene Ontology annotations
Aspect: biological process
Evidence codes: IBA biological aspect of ancestor; IEA electronic annotation; IGI genetic interaction; IMP mutant phenotype

The process whose specific outcome is the progression of the pollen grain over time, from its formation as the microspore to the mature structure.

Genes annotated directly (30):
- AT1G30670 (basic helix-loop-helix (bHLH) DNA-binding superfamily protein): involved in, IGI with AT2G34820 PMID:29395928
- AT2G17740 (Cysteine/Histidine-rich C1 domain family protein): acts upstream of or within, IMP PMID:28107777
- AT2G34820 (basic helix-loop-helix (bHLH) DNA-binding superfamily protein): involved in, IGI with AT1G30670 PMID:29395928
- AT2G45100 (Cyclin/Brf1-like TBP-binding protein): acts upstream of or within, IGI with AT3G09360 PMID:31277948
- AT3G06600 (uncharacterized protein): involved in, IMP PMID:39285059
- AT3G09360 (Cyclin/Brf1-like TBP-binding protein): acts upstream of or within, IGI with AT2G45100 PMID:31277948
- AT3G20150 (Kinesin motor family protein): involved in, IEA
- AT3G57370 (Cyclin family protein): acts upstream of or within, IMP PMID:24723406
- AT4G33620 (Cysteine proteinases superfamily protein): acts upstream of or within, IGI with AT1G09730 PMID:29066667
- AUG6 (HAUS augmin-like complex subunit): acts upstream of or within, IMP PMID:27121542
- KINESIN-12B (phragmoplast-associated kinesin-related protein): acts upstream of or within, IMP PMID:17720869 | involved in, IEA
- LRL1 (LJRHL1-like 1): acts upstream of or within, IGI with LRL2 PMID:28585562
- LRL2 (LJRHL1-like 2): acts upstream of or within, IGI with LRL1 PMID:28585562
- MS1 (RING/FYVE/PHD zinc finger superfamily protein): acts upstream of or within, IMP PMID:18032630 | involved in, IBA
- MYB81 (myb domain protein 81): acts upstream of or within, IMP PMID:31610057
- NF-YA1 (nuclear factor Y, subunit A1): acts upstream of or within, IMP PMID:22933713
- NF-YA9 (nuclear factor Y, subunit A9): acts upstream of or within, IMP PMID:22933713
- PAKRP1 (phragmoplast-associated kinesin-related protein 1): acts upstream of or within, IMP PMID:17720869 | involved in, IEA
- PIRL1 (plant intracellular ras group-related LRR 1): acts upstream of or within, IGI with PIRL9 PMID:20697737 | involved in, IGI with PIRL9 PMID:21140166; IBA; IEA
- PIRL2 (plant intracellular ras group-related LRR 2): acts upstream of or within, IGI with PIRL3 PMID:27137390 | involved in, IBA; IEA
- PIRL3 (plant intracellular ras group-related LRR 3): acts upstream of or within, IGI with PIRL2 PMID:27137390 | involved in, IBA
- PIRL9 (plant intracellular ras group-related LRR 9): acts upstream of or within, IGI with PIRL1 PMID:20697737 | involved in, IGI with PIRL1 PMID:21140166; IBA; IEA
- PUR4 (purine biosynthesis 4): acts upstream of or within, IMP PMID:18441219
- RHF1A (RING-H2 group F1A): acts upstream of or within, IGI with RHF2A PMID:18552199
- RHF2A (RING-H2 group F2A): acts upstream of or within, IGI with RHF1A PMID:18552199
- RMF (reduced male fertility): acts upstream of or within, IMP PMID:20458496
- SAP130a (Cleavage and polyadenylation specificity factor (CPSF) A subunit protein): involved in, IMP PMID:21680607; IEA
- SAP130b (Cleavage and polyadenylation specificity factor (CPSF) A subunit protein): involved in, IMP PMID:21680607; IEA
- TDF1 (Duplicated homeodomain-like superfamily protein): acts upstream of or within, IMP PMID:18397379 | involved in, IMP PMID:21957980
- VPS34 (vacuolar protein sorting 34): acts upstream of or within, IMP PMID:18408046

Further genes annotated to more specific terms (34):
AT2G46040 ARP4 DAZ1 BCP1 DAW1 DAZ2 DAU2 QRT2 MYB101 RBR1 DAZ3 DUO1 MYB97 IMPA-8 CER3 PCR11 HAP2 DAA1 DAU1 AT1G60460 OPT8 MYB120 MYB65 MAPKKK20 MYB33
A7 GEX2 DAF1 TIP5;1 COPT1 DAN1 GPAT1 MMD1 MGH3

Identifier: GO:0055046
Synonyms: pollen development from the microspore
Parent terms: is a multicellular organismal process; part of pollen development
Child terms with annotated genes: generative cell differentiation (3); pollen sperm cell differentiation (36)
